Gene list: Adrenoceptor family
Species: Homo sapiens
Database: Harmonizome dataset InterPro Predicted Protein Domain Annotations
Link: https://www.ebi.ac.uk/interpro/entry/IPR002233
Set type: protein domain
Association: protein-protein domain associations by sequence similarity to domain signatures
Measurement: association by computational motif search

Genes (9):
- ADRA1A (adrenoceptor alpha 1A)
- ADRA1B (adrenoceptor alpha 1B)
- ADRA1D (adrenoceptor alpha 1D)
- ADRA2A (adrenoceptor alpha 2A)
- ADRA2B (adrenoceptor alpha 2B)
- ADRA2C (adrenoceptor alpha 2C)
- ADRB1 (adrenoceptor beta 1)
- ADRB2 (adrenoceptor beta 2)
- ADRB3 (adrenoceptor beta 3)
